Organism: Homo sapiens
Source: Rat Genome Database disease ontology annotations
Evidence codes: EXP inferred from experiment; IAGP association of genotype and phenotype; IDA direct assay; IEA electronic annotation; IEP expression pattern; IMP mutant phenotype; ISO sequence orthology

Genes annotated directly (41):
- ADIPOQ (adiponectin, C1Q and collagen domain containing): IEP PMID:19301087
- ALDOB (aldolase, fructose-bisphosphate B): EXP from CTD PMID:16115720
- C1S (complement C1s): EXP from CTD PMID:11390518
- CCL2 (C-C motif chemokine ligand 2): EXP from CTD PMID:21227906
- CCL5 (C-C motif chemokine ligand 5): EXP from CTD PMID:21227906
- CD274 (CD274 molecule): ISO PMID:19781375
- CTLA4 (cytotoxic T-lymphocyte associated protein 4): susceptibility, IAGP PMID:30320190
- CXCL1 (C-X-C motif chemokine ligand 1): EXP from CTD PMID:21227906
- CYP2D6 (cytochrome P450 family 2 subfamily D member 6 (gene/pseudogene)): IDA PMID:10435724; IMP PMID:3186722
- DNASE1 (deoxyribonuclease 1): IEP PMID:28263100
- F2 (coagulation factor II, thrombin): IDA PMID:20821236 | disease progression, IEP PMID:21711423
- FAS (Fas cell surface death receptor): IEP PMID:26429926 | treatment, ISO PMID:28551553
- FASLG (Fas ligand): treatment, ISO PMID:28551553
- HLA-DPB1 (major histocompatibility complex, class II, DP beta 1): susceptibility, IAGP PMID:30093645
- HLA-DQB1 (major histocompatibility complex, class II, DQ beta 1): IAGP PMID:17050030; IAGP PMID:20007077
- HLA-DRB1 (major histocompatibility complex, class II, DR beta 1): IAGP PMID:11182227; IAGP PMID:17050030 | susceptibility, IAGP PMID:10573514; IAGP PMID:15763345
- HRAS (HRas proto-oncogene, GTPase): IMP PMID:9195373
- IFNG (interferon gamma): EXP from CTD PMID:21227906
- IL10 (interleukin 10): EXP from CTD PMID:21227906
- IL13 (interleukin 13): EXP from CTD PMID:21227906
- IL18 (interleukin 18): EXP from CTD PMID:21227906
- IL2 (interleukin 2): EXP from CTD PMID:21227906; IEP PMID:29233784 | disease progression, IEP PMID:29323192
- IL21 (interleukin 21): exacerbates, IEP PMID:27386263
- IL22 (interleukin 22): EXP from CTD PMID:21227906
- IL4 (interleukin 4): EXP from CTD PMID:21227906; IEP PMID:30034292 | susceptibility, IAGP PMID:26735262 | treatment, ISO PMID:30034292
- IL5 (interleukin 5): EXP from CTD PMID:21227906
- IL6 (interleukin 6): EXP from CTD PMID:21227906
- IL9 (interleukin 9): EXP from CTD PMID:21227906
- KIR2DL2 (killer cell immunoglobulin like receptor, two Ig domains and long cytoplasmic tail 2): onset, IAGP PMID:26890333
- LEP (leptin): EXP from CTD PMID:21227906
- MIR155 (microRNA 155): IEP PMID:29420849 | treatment, ISO PMID:30290123
- MIR223 (microRNA 223): ISO PMID:31826604 | treatment, ISO PMID:29145157
- PDCD1 (programmed cell death 1): IDA PMID:23869988; ISO PMID:19781375
- PDCD1LG2 (programmed cell death 1 ligand 2): ISO PMID:19781375
- PDIA3 (protein disulfide isomerase family A member 3): IDA PMID:20208391; ISO PMID:20208391
- STAT4 (signal transducer and activator of transcription 4): susceptibility, IAGP PMID:23990947; IAGP PMID:28977835
- TGFB1 (transforming growth factor beta 1): EXP from CTD PMID:21227906
- TNF (tumor necrosis factor): IEP PMID:9047083
- VDR (vitamin D receptor): IEA from GAD PMID:15118671 | susceptibility, IAGP PMID:15683428
- VEGFA (vascular endothelial growth factor A): IEP PMID:26615570
- ZFHX3 (zinc finger homeobox 3): IEP PMID:20534899

Disease: autoimmune hepatitis
An autoimmune disease of gastrointestinal tract that results in inflammation located in liver caused by the body's immune system attacking the liver cells.
Identifier: DOID:2048
Synonyms: autoimmune chronic active hepatitis; autoimmune chronic hepatitides; Autoimmune Chronic Hepatitis; autoimmune hepatitides; autoimmune hepatitis with centrilobular necrosis
Parent terms: is a autoimmune disease of gastrointestinal tract; is a Chronic Hepatitis
